Organism: Drosophila melanogaster
Source: Alliance of Genome Resources curated wild-type expression

Genes expressed here (2):
- dsx (doublesex): (adult stage, in situ reporter) PMID:27855059
- elav (embryonic lethal abnormal vision): (adult stage, in situ reporter) PMID:27855059

Structure: epiproct
The plate dorsally surrounding the anus in females (McQueen et al., 2022). It has an average of 18 sensilla of which two are large (McQueen et al., 2022). It arises from the segment 10 (anal) primordium in the female genital disc (McQueen et al., 2022).
Identifier: FBbt:00004833
Synonyms: female abdominal tergite 10; female dorsal anal plate; female supraanal plate; upper anal plate
Parent terms: is a abdominal tergite; is a female-specific anatomical entity; part of female analia
